Compound: dalmelitinib
Species: Homo sapiens
Database: Probes & Drugs

Targets (7):
- MET (MET proto-oncogene, receptor tyrosine kinase): inhibitor; biochemical pActivity 8.54
- GSK3B (glycogen synthase kinase 3 beta): biochemical pActivity 4.79
- FYN (FYN proto-oncogene, Src family tyrosine kinase): biochemical pActivity 4.95
- JAK2 (Janus kinase 2): biochemical pActivity 4.68
- ROS1 (ROS proto-oncogene 1, receptor tyrosine kinase): biochemical pActivity 5.55
- SRC (SRC proto-oncogene, non-receptor tyrosine kinase): biochemical pActivity 4.81
- AXL (AXL receptor tyrosine kinase): biochemical pActivity 5.06
